Phenotype: reticulocytosis
Species: Mus musculus
Database: Mouse Genome Informatics, Mammalian Phenotype annotations of single-gene genotypes
Description: an increase in the number of circulating reticulocytes, which is normally less than 1 per cent of the total number of red blood cells
Identifier: MP:0002640
Synonyms: elevated reticulocyte number; increased immature erythrocyte number; increased reticulocyte number
Parent terms: is a abnormal reticulocyte cell number; is a increased myeloid cell number

Genes whose perturbation gives this phenotype (87):
- Prkaa1 (protein kinase, AMP-activated, alpha 1 catalytic subunit): Prkaa1<tm1Sbj>/Prkaa1<tm1Sbj> PMID:19050047
- Cd47 (CD47 antigen (Rh-related antigen, integrin-associated signal transducer)): Cd47<tm1Fpl>/Cd47<tm1Fpl> PMID:11986200
- Mir451a (microRNA 451a): Mir144/Mir451a<tm1.1Mjwe>/Mir144/Mir451a<tm1.1Mjwe> PMID:20679398
- Xpo7 (exportin 7): Xpo7<tm1d(KOMP)Wtsi>/Xpo7<tm1d(KOMP)Wtsi> PMID:35973480; Xpo7<em1.1Gmkf>/Xpo7<em1.1Gmkf> PMID:35973480
- Tspan33 (tetraspanin 33): Tspan33<tm1Stsa>/Tspan33<tm1Stsa> PMID:17158226
- Rasa3 (RAS p21 protein activator 3): Rasa3<scat>/Rasa3<scat> PMID:22773809; Rasa3<hlb381>/Rasa3<hlb381> PMID:33370780; Rasa3<scat>/Rasa3<scat> PMID:33370780
- Hba-a1 (hemoglobin alpha, adult chain 1): Hba-a1<tm1Ywk>/Hba-a1<tm1Ywk> PMID:8781443
- Mcm4 (minichromosome maintenance complex component 4): Mcm4<Sdla>/Mcm4<+> PMID:23133403
- Tmprss6 (transmembrane serine protease 6): Tmprss6<tm1Dgen>/Tmprss6<tm1Dgen> PMID:23300183; Tmprss6<hem8>/Tmprss6<tm1Dgen> PMID:23300183
- Ttc7 (tetratricopeptide repeat domain 7): Ttc7<hea>/Ttc7<hea> PMID:6678340
- Zfpm1 (zinc finger protein, multitype 1): Zfpm1<tm1.1Geab>/Zfpm1<tm1.1Geab> PMID:19927129
- Ldha (lactate dehydrogenase A): Ldha<a-m1Neu>/Ldha<a-m1Neu> PMID:8224816; Ldha<a-m1Neu>/Ldha<a-m1Neu> PMID:3595765
- Ahsp (alpha hemoglobin stabilizing protein): Ahsp<tm1Mjwe>/Ahsp<tm1Mjwe> PMID:12066189; Ahsp<tm1Mjwe>/Ahsp<+> PMID:12066189; Ahsp<tm1.1Mjwe>/Ahsp<tm1.1Mjwe> PMID:15545996; 1 more
- Chordc1 (cysteine and histidine rich domain containing 1): Chordc1<tm1Mbra>/Chordc1<+> PMID:25678499
- Gt(ROSA)26Sor (gene trap ROSA 26, Philippe Soriano): Gt(ROSA)26Sor<tm1(RNAi:Bmpr2)Dliu>/Gt(ROSA)26Sor<+> PMID:17496203
- Slc28a1 (solute carrier family 28 (sodium-coupled nucleoside transporter), member 1): Slc28a1<em1Govr>/Slc28a1<em1Govr> PMID:37264059
- Gpi1 (glucose-6-phosphate isomerase 1): Gpi1<b-m1Neu>/Gpi1<b-m1Neu> PMID:8417789; Gpi1<b-m2Neu>/Gpi1<b-m2Neu> PMID:8417789
- Nmnat3 (nicotinamide nucleotide adenylyltransferase 3): Nmnat3<Gt(3020)Tgen>/Nmnat3<Gt(3020)Tgen> PMID:24739386
- Atp4a (ATPase, H+/K+ exchanging, gastric, alpha polypeptide): Atp4a<m1Btlr>/Atp4a<m1Btlr> PMID:21976678
- Pfkm (phosphofructokinase, muscle): Pfkm<tm1Fbos>/Pfkm<tm1Fbos> PMID:19696889
- Bnip3l (BCL2/adenovirus E1B interacting protein 3-like): Bnip3l<Gt(XT0573)Wtsi>/Bnip3l<Gt(XT0573)Wtsi> PMID:18454133; Bnip3l<tm1Ney>/Bnip3l<tm1Ney> PMID:18048346; Bnip3l<tm1.1Gwd>/Bnip3l<tm1.1Gwd> PMID:17420462
- Sgpl1 (sphingosine phosphate lyase 1): Sgpl1<Gt(ROSA)78Sor>/Sgpl1<Gt(ROSA)78Sor> PMID:17143286
- Prkag1 (protein kinase, AMP-activated, gamma 1 non-catalytic subunit): Prkag1<tm1.2Mfor>/Prkag1<tm1.2Mfor> PMID:20881209
- Uros (uroporphyrinogen III synthase): Uros<tm2Rjde>/Uros<tm3Rjde> PMID:16532394
- Lgmn (legumain): Lgmn<tm1Ihn>/Lgmn<tm1Ihn> PMID:19106291
- Kitl (kit ligand): Kitl<Sl>/Kitl<Sl-d>
- Dck (deoxycytidine kinase): Dck<tm1.1Radu>/Dck<tm1.1Radu> PMID:20080663
- Myo1e (myosin IE): Myo1e<Gt(ROSA)74Sor>/Myo1e<Gt(ROSA)74Sor> PMID:17143286
- Hbb-b1 (hemoglobin, beta adult major chain): Hbb-b1<tm1Shs>/Hbb-b1<tm1Shs> PMID:12127975; Hbb-b1<MommeD7>/Hbb-b1<+> PMID:19099580
- Sptb (spectrin beta, erythrocytic): Sptb<ja>/Sptb<ja>; Sptb<ja>/Sptb<ja> PMID:6763106
- Lig1 (ligase I, DNA, ATP-dependent): Lig1<tm1Dwm>/Lig1<tm1Dwm> PMID:11896201; Lig1<tm3Dwm>/Lig1<tm3Dwm> PMID:12124343
- C1ql4 (complement component 1, q subcomponent-like 4): C1ql4<tm1Lex>/C1ql4<tm1Lex> PMID:35579659
- Slc11a2 (solute carrier family 11 (proton-coupled divalent metal ion transporters), member 2): Slc11a2<mk>/Slc11a2<mk> PMID:5427253
- Rhbdf1 (rhomboid 5 homolog 1): Rhbdf1/Hba<tm1(RHBDF1/HBA)Ajhs>/Rhbdf1/Hba<tm1(RHBDF1/HBA)Ajhs> PMID:17218265; Rhbdf1/Hba<tm1.1(RHBDF1/HBA)Ajhs>/Rhbdf1/Hba<tm1.1(RHBDF1/HBA)Ajhs> PMID:17218265
- Prdx1 (peroxiredoxin 1): Prdx1<tm1Rave>/Prdx1<tm1Rave> PMID:12891360
- f: f/f
- Epb42 (erythrocyte membrane protein band 4.2): Epb42<tm1Llp>/Epb42<tm1Llp> PMID:10359562
- Hbb (hemoglobin beta chain complex): Hbb<d3th>/Hbb<d3th> PMID:6313205; Hbb<tm1Unc>/Hbb<tm1Unc> PMID:8475058; Hbb<tm1Tow>/Hbb<+> PMID:7568113; 2 more
- Dmtn (dematin actin binding protein): Dmtn<tm1Ahc>/Dmtn<tm1Ahc> PMID:12011427
- Ggct (gamma-glutamyl cyclotransferase): Ggct<em1.2Smoc>/Ggct<em1.2Smoc> PMID:34409610
- Ulk1 (unc-51 like kinase 1): Ulk1<tm1.1Thsn>/Ulk1<tm1.1Thsn> PMID:18539900
- Ank1 (ankyrin 1, erythroid): Ank1<nb>/Ank1<nb> PMID:1391963; Ank1<Rbc2>/Ank1<Rbc2> PMID:19179303; Ank1<nb>/Ank1<nb> PMID:6763106; 4 more
- Itgb3 (integrin beta 3): Itgb3<tm1Hyn>/Itgb3<tm1Hyn> PMID:9916135
- Lcat (lecithin cholesterol acyltransferase): Lcat<tm1Nsa>/Lcat<tm1Nsa> PMID:11278414
- Mgat2 (mannoside acetylglucosaminyltransferase 2): Mgat2<tm1.1Jxm>/Mgat2<tm1.1Jxm> PMID:11805078
- Myb (Myb proto-oncogene, transcription factor): Myb<boo>/Myb<boo> PMID:20610815
- Prkab1 (protein kinase, AMP-activated, beta 1 non-catalytic subunit): Prkab1<tm1b(KOMP)Wtsi>/Prkab1<tm1b(KOMP)Wtsi> PMID:27666489
- Klf3 (Kruppel-like transcription factor 3 (basic)): Klf3<m1Cmhd>/Klf3<+> PMID:23874215; Klf3<Gt(XS0187)Wtsi>/Klf3<Gt(XS0187)Wtsi> PMID:23874215; Klf3<Gt(CH0516)Wtsi>/Klf3<Gt(CH0516)Wtsi> PMID:23874215
- Slc20a1 (solute carrier family 20, member 1): Slc20a1<tm1Lbek>/Slc20a1<tm1Lbek> PMID:20161774
- Bpgm (2,3-bisphosphoglycerate mutase): Bpgm<m1Pgrs>/Bpgm<m1Pgrs> PMID:32966787
- Cd59b (CD59b antigen): Cd59b<tm1Jha>/Cd59b<tm1Jha> PMID:12594949
- Cfh (complement component factor h): Cfh<tm1.1Song>/Cfh<tm1.1Song> PMID:28057640
- Lama4 (laminin, alpha 4): Lama4<tm1Ktry>/Lama4<tm1Ktry> PMID:11809810
- Abcg5 (ATP binding cassette subfamily G member 5): Abcg5<trac>/Abcg5<trac> PMID:19846887
- Steap3 (STEAP family member 3): Steap3<tm1.1Mdf>/Steap3<tm1.1Mdf> PMID:16227996; Steap3<fred>/Steap3<fred> PMID:18955558
- Fech (ferrochelatase): Fech<m1Pas>/Fech<m1Pas> PMID:1939658; Fech<m1Pas>/Fech<tm1.1(FECH*)Emi> PMID:28093505
- Prdx2 (peroxiredoxin 2): Prdx2<tm1Yu>/Prdx2<tm1Yu> PMID:12586629
- anem: anem/anem PMID:16972005
- Hyal2 (hyaluronoglucosaminidase 2): Hyal2<tm1.1Bfla>/Hyal2<tm1.1Bfla> PMID:18772348
- Hba (hemoglobin alpha chain complex): Hba<tm1Ney>/Hba<tm1Ney> PMID:12920035; Hba<b2(th)>/Hba<+> PMID:879556; Hba<b3(th)>/Hba<+> PMID:879556; 3 more
- Spta1 (spectrin alpha, erythrocytic 1): Spta1<sph-2Bc>/Spta1<sph-2Bc> PMID:6841965; Spta1<ihj>/Spta1<ihj>; Spta1<sph-ha>/Spta1<sph-ha> PMID:7059672; 5 more
- Man2a1 (mannosidase 2, alpha 1): Man2a1<tm1Jxm>/Man2a1<tm1Jxm> PMID:9230311
- Pklr (pyruvate kinase liver and red blood cell): Pklr<char4>/Pklr<char4> PMID:14595440; Pklr<slc>/Pklr<slc> PMID:17466543
- Slc4a4 (solute carrier family 4 (anion exchanger), member 4): Slc4a4<tm1.1Slin>/Slc4a4<tm1.1Slin> PMID:21228764
- Slc4a1 (solute carrier family 4 (anion exchanger), member 1): Slc4a1<tm1Llp>/Slc4a1<tm1Llp> PMID:17409310; Slc4a1<tm1Llp>/Slc4a1<wan>; Slc4a1<tm1Dmb>/Slc4a1<tm1Dmb> PMID:17715300; 2 more
- Tspo2 (translocator protein 2): Tspo2<em1Muti>/Tspo2<em1Muti> PMID:32358067
- Smap1 (small ArfGAP 1): Smap1<tm1.1Sata>/Smap1<tm1.1Sata> PMID:23434593
- Nckap1l (NCK associated protein 1 like): Nckap1l<m1Iri>/Nckap1l<m1Iri> PMID:19015308
- Exoc6 (exocyst complex component 6): Exoc6<hbd>/Exoc6<hbd> PMID:3960859
- Fbxo7 (F-box protein 7): Fbxo7<tm1a(EUCOMM)Wtsi>/Fbxo7<tm1a(EUCOMM)Wtsi> PMID:30840666
- Foxo3 (forkhead box O3): Foxo3<tm1.1Rdp>/Foxo3<tm1.1Rdp> PMID:12855809; Foxo3<tm1Nmt>/Foxo3<tm1Nmt> PMID:18371339
- Nfe2l2 (nuclear factor, erythroid derived 2, like 2): Nfe2l2<tm1Ywk>/Nfe2l2<tm1Ywk> PMID:15210949
- Mir144 (microRNA 144): Mir144/Mir451a<tm1.1Mjwe>/Mir144/Mir451a<tm1.1Mjwe> PMID:20679398
- Cbfa2t3 (CBFA2/RUNX1 translocation partner 3): Cbfa2t3<tm1.1Swh>/Cbfa2t3<tm1.1Swh> PMID:18710942
- Epb41 (erythrocyte membrane protein band 4.1): Epb41<tm1Cnby>/Epb41<tm1Cnby> PMID:9927493
- Tpi1 (triosephosphate isomerase 1): Tpi1<rbc19>/Tpi1<rbc19> PMID:29720471
- Kel (Kell metallo-endopeptidase): Kel<tm1Slee>/Kel<tm1Slee> PMID:23122227
- Hk1 (hexokinase 1): Hk1<dea>/Hk1<dea> PMID:11783948
- E2f4 (E2F transcription factor 4): E2f4<tm1Lees>/E2f4<tm1Lees> PMID:10983976
- Atad5 (ATPase family, AAA domain containing 5): Atad5<Gt(RRF055)Byg>/Atad5<+> PMID:21901109
- Cd59a (CD59a antigen): Cd59a<tm1Bpm>/Cd59a<tm1Bpm> PMID:11435315
- Gprc5c (G protein-coupled receptor, family C, group 5, member C): Gprc5c<tm1Yhir>/Gprc5c<tm1Yhir> PMID:21840300
- Add1 (adducin 1): Add1<tm1Llp>/Add1<tm1Llp> PMID:18723693
- Zfp950 (zinc finger protein 950): Zfp950<Gt(ROSA)76Sor>/Zfp950<Gt(ROSA)76Sor> PMID:17143286
- Tiparp (TCDD-inducible poly(ADP-ribose) polymerase): Tiparp<Gt(ROSA)79Sor>/Tiparp<Gt(ROSA)79Sor> PMID:17143286
- Prkg1 (protein kinase, cGMP-dependent, type I): Prkg1<tm2.1Naw>/Prkg1<tm2.1Naw> PMID:18443297
- Add2 (adducin 2): Add2<tm1Feb>/Add2<tm1Feb> PMID:10845937; Add2<tm1Llp>/Add2<tm1Llp> PMID:10485892
